# PMC8792531-13073 2022 1013 MOESM9 ESM.xlsx-13 HEK SARS Vs OC43-HEK293 SARS Study 1 Summary EPHA3

Organism: Homo sapiens
Source: Enrichr library Rummagene kinases
Set type: gene sets mined from supplementary tables of open-access papers
Resource: https://rummagene.com/

Genes (57):
- ALG5 (ALG5 dolichyl-phosphate beta-glucosyltransferase)
- ALG9 (ALG9 alpha-1,2-mannosyltransferase)
- ARVCF (ARVCF delta catenin family member)
- BAX (BCL2 associated X, apoptosis regulator)
- CCDC28A (coiled-coil domain containing 28A)
- CCM2 (CCM2 scaffold protein)
- CCZ1 (CCZ1 vacuolar protein trafficking and biogenesis associated)
- CCZ1B (CCZ1B vacuolar protein trafficking and biogenesis associated)
- CDH2 (cadherin 2)
- DAZ1 (deleted in azoospermia 1)
- DAZ2 (deleted in azoospermia 2)
- DAZ3 (deleted in azoospermia 3)
- DAZ4 (deleted in azoospermia 4)
- DAZL (deleted in azoospermia like)
- DECR1 (2,4-dienoyl-CoA reductase 1)
- DISP2 (dispatched RND transporter family member 2)
- DNAH2 (dynein axonemal heavy chain 2)
- DNM2 (dynamin 2)
- EDC4 (enhancer of mRNA decapping 4)
- EPN1 (epsin 1)
- ERGIC3 (ERGIC and golgi 3)
- ERICH6B (glutamate rich 6B)
- FBXW10 (F-box and WD repeat domain containing 10)
- FBXW10B (F-box and WD repeat domain containing 10B)
- GUCY2D (guanylate cyclase 2D, retinal)
- HAPSTR1 (HUWE1 associated protein modifying stress responses)
- IGSF11 (immunoglobulin superfamily member 11)
- INTS12 (integrator complex subunit 12)
- INTS6 (integrator complex subunit 6)
- ITFG2 (integrin alpha FG-GAP repeat containing 2)
- KBTBD7 (kelch repeat and BTB domain containing 7)
- LYSET (lysosomal enzyme trafficking factor)
- MPLKIP (M-phase specific PLK1 interacting protein)
- MYH13 (myosin heavy chain 13)
- NAGPA (N-acetylglucosamine-1-phosphodiester alpha-N-acetylglucosaminidase)
- PDIA6 (protein disulfide isomerase family A member 6)
- PKHD1L1 (PKHD1 like 1)
- RFX7 (regulatory factor X7)
- RFXAP (regulatory factor X associated protein)
- RMC1 (regulator of MON1-CCZ1)
- RNF7 (ring finger protein 7)
- SARNP (SAP domain containing ribonucleoprotein)
- SCAF4 (SR-related CTD associated factor 4)
- SEC63 (SEC63 protein translocation regulator)
- SLC30A1 (solute carrier family 30 member 1)
- SLC33A1 (solute carrier family 33 member 1)
- SMCHD1 (structural maintenance of chromosomes flexible hinge domain containing 1)
- TBC1D7 (TBC1 domain family member 7)
- THAP7 (THAP domain containing 7)
- TLNRD1 (talin rod domain containing 1)
- TMEM11 (transmembrane protein 11)
- TMEM39A (transmembrane protein 39A)
- TP53 (tumor protein p53)
- URAD (ureidoimidazoline (2-oxo-4-hydroxy-4-carboxy-5-) decarboxylase)
- VAC14 (VAC14 component of PIKFYVE complex)
- WDR35 (WD repeat domain 35)
- XRN1 (5'-3' exoribonuclease 1)

Study: PMC8792531
